Organism: Homo sapiens
Source: Enrichr library Rare Diseases AutoRIF ARCHS4 Predictions
Set type: genes associated with a disease
Resource: https://amp.pharm.mssm.edu/geneshot/

Genes (200):
ABCC1, ABL1, ACIN1, ACTN1, ACTN4, AKT1, AKT1S1, ANAPC2, ANKRD52, AP3D1, APH1A, ARFGAP1, ARHGEF11, ATN1, ATXN2L, ATXN7L3, BAG6, BCAR1, BLTP2, CALR, CAPNS1, CARM1, CCAR2, CCDC71, CD151,
CD276, CD81, CDC42BPB, CDC42EP1, CENPB, CHD4, CHERP, CHMP4B, CHPF, CHPF2, CIC, CLPTM1, CMTR1, CNOT12, CNOT3, COL18A1, CTNNA1, CTNND1, CYFIP1, DAG1, DAPK3, DLST, DOT1L, DVL3, EEF2,
EIF3B, EIF4G1, ERF, FAM168B, FBXL19, FKBP10, FLII, FLNA, FSCN1, GALNT2, GANAB, GATAD2A, GCN1, GIPC1, GNB1, GNB2, GPC1, GPR107, GRINA, GTF3C1, HCFC1, HDGF, HDLBP, HNRNPL, HNRNPUL1,
HTT, ILF3, INCENP, INF2, INPPL1, INTS1, IRAK1, ISY1-RAB43, ITGB5, KDM5C, KHSRP, KIRREL1, LAMB2, LAMC1, LAMP1, LASP1, LMNA, LMNB2, LRP1, LRP5, LRRC59, LSS, LZTS2, MAPKAPK2, MGAT4B,
MINK1, MLEC, MMP14, MOGS, MPRIP, MRC2, MYH9, MYO1C, MYO1E, NACC1, NAGLU, NCOR2, NDST1, NECTIN2, NELFB, NFE2L1, NIBAN2, NOMO1, NOP9, NUCB1, OGFR, P4HB, PCNX3, PHRF1, PIP5K1A,
PKM, PLCB3, PLEKHM2, PLOD3, PLXNA1, PLXNB2, POFUT2, POLR2A, PRKCSH, PRPF19, PRPF8, PRRC2A, PRRC2B, PTBP1, PTK7, PTMS, PTPA, PTPN23, PXDC1, RAB35, RAB5C, RAD23B, RNF40, RRBP1, SBF1,
SCAF1, SCRIB, SDF4, SEC16A, SEC61A1, SELENON, SENP3, SEPTIN9, SERPINH1, SH3BP4, SH3PXD2B, SHC1, SKI, SLC12A4, SLC39A7, SLC4A2, SMARCD1, SMG5, SNX33, SPINDOC, SREBF2, STRN4, SUPT6H, SURF4, SYDE1,
SZRD1, TAOK2, TBC1D9B, TCF3, TFE3, TMEM184B, TMEM63B, TPM4, TRAF7, TRIM28, TRIO, TRIP10, TRRAP, TTYH3, U2AF2, UBA1, UBE2Z, UPF1, USP5, VAV2, VCP, WDR1, YKT6, ZC3H7B, ZDHHC5

Gene list: Brain stem glioma childhood
